Organism: Homo sapiens
Source: Alliance of Genome Resources disease annotations
Evidence codes: IAGP association of genotype and phenotype

Associated genes (1):
- GCNA (germ cell nuclear acidic peptidase): implicated, IAGP

Disease: X-linked spermatogenic failure 4
A spermatogenic failure characterized by azoospermia or oligoasthenoteratozoospermia that has material basis in hemizygous mutation in the GCNA gene on chromosome Xq13.1.
Identifier: DOID:0070595
Synonyms: SPGFX4
Parent terms: is a X-linked monogenic disease; is a spermatogenic failure
